Organism: Mus musculus
Source: Mouse Genome Informatics, Mammalian Phenotype annotations of single-gene genotypes

Genes whose perturbation gives this phenotype (19):
- Fkbp4 (FK506 binding protein 4): Fkbp4<tm1Dvds>/Fkbp4<tm1Dvds> PMID:15831525
- Akap12 (A kinase anchor protein 12): Akap12<tm1Ihg>/Akap12<tm1Ihg> PMID:18593908
- Lhcgr (luteinizing hormone/choriogonadotropin receptor): Lhcgr<tm1Hht>/Lhcgr<tm1Hht> PMID:15514086
- Upk1a (uroplakin 1A): Upk1a<em2Mgef>/Upk1a<em2Mgef> PMID:36042152
- Rln1 (relaxin 1): Rln1<tm1Wint>/Rln1<tm1Wint> PMID:12861045
- Eaf2 (ELL associated factor 2): Eaf2<tm1Zhow>/Eaf2<tm1Zhow> PMID:17873910
- Serpinf1 (serine (or cysteine) peptidase inhibitor, clade F, member 1): Serpinf1<tm1Craw>/Serpinf1<tm1Craw> PMID:12740569; Serpinf1<tm1Craw>/Serpinf1<+> PMID:12740569
- Nog (noggin): Nog<tm1Amc>/Nog<tm1Amc> PMID:18028901
- Thbs2 (thrombospondin 2): Thbs2<em1(IMPC)Mbp>/Thbs2<em1(IMPC)Mbp>
- Mxi1 (MAX interactor 1, dimerization protein): Mxi1<tm1Rdp>/Mxi1<tm1Rdp> PMID:9624006
- Nkx3-1 (NK3 homeobox 1): Nkx3-1<tm1Hha>/Nkx3-1<tm1Hha> PMID:10906459; Nkx3-1<tm1Siz>/Nkx3-1<tm1Siz> PMID:11002344
- Fgf10 (fibroblast growth factor 10): Fgf10<tm1Wss>/Fgf10<tm1Wss> PMID:12941620
- Pten (phosphatase and tensin homolog): Pten<tm1Ppp>/Pten<tm2Ppp> PMID:14691534
- Extl3 (exostosin-like glycosyltransferase 3): Extl3<em1(IMPC)Mbp>/Extl3<+>
- Sfrp1 (secreted frizzled-related protein 1): Sfrp1<tm1Jrbn>/Sfrp1<tm1Jrbn> PMID:18371946
- Psap (prosaposin): Psap<tm1Suz>/Psap<tm1Suz> PMID:11105903
- Rarg (retinoic acid receptor, gamma): Rarg<tm1Ipc>/Rarg<tm1Ipc> PMID:8388780
- Ing2 (inhibitor of growth family, member 2): Ing2<tm1.1Ccha>/Ing2<tm1.1Ccha> PMID:21124965
- Trim9 (tripartite motif-containing 9): Trim9<em1(IMPC)Ccpcz>/Trim9<em1(IMPC)Ccpcz>

Further genes annotated to more specific terms (49):
Acp3, Ahr, Ar, Atl3, Bmp4, Cdkn1a, Cdkn1b, Cdkn1c, Cyp11a1, Cyp19a1, Dync1li1, Egr1, Elac2, Esr2, Fem1b, Fgfr2, Foxp3, Ghr, Hoxa10, Hoxa13, Hoxb13, Hsd17b3, Kiss1r, Ldah, Lhb,
Lhx3, Msmb, Nbn, Ncoa1, Nrtn, Pdcd4, Pgbd1, Pip, Plag1, Prl, Prlr, Scrib, Sirt2, Srd5a2, Star, Stat5a, Tgfb2, Tmprss11a, Tom1l2, Trp63, Ube3a, Ulk3, Usp11, Wdr77

Phenotype: abnormal prostate gland morphology
any structural anomaly of the gland in males that secretes part of the seminiferous fluid
Identifier: MP:0001158
Synonyms: abnormal prostate morphology
Parent terms: is a abnormal internal male genitalia morphology; is a abnormal male accessory sex gland morphology
Child terms with annotated genes: absent prostate gland (5); abnormal prostate gland anterior lobe morphology (16); abnormal prostate gland epithelium morphology (15); abnormal prostate gland size (37); abnormal prostate gland ventral lobe morphology (13); abnormal prostate gland dorsolateral lobe morphology (11); abnormal prostate gland duct morphology (4); abnormal prostate gland development (9); prostate gland cyst (2); increased prostate gland tumor incidence (9); squamous metaplasia of prostate gland (1)
